Organism: Canis lupus familiaris
Source: Gene Ontology annotations
Aspect: biological process
Evidence codes: ISS sequence or structural similarity

Genes annotated directly (1):
- APOA1 (apolipoprotein A1): involved in, ISS

GO term: peptidyl-methionine modification
The modification of peptidyl-methionine.
Identifier: GO:0018206
Parent terms: is a protein modification process
